Phenotype: abnormally decreased number of melanophore
Species: Xenopus tropicalis
Database: Xenbase phenotype annotations
Description: The presence of a reduced number of melanophore.
Identifier: XPO:0103597
Synonyms: Reduced number of melanophore

Genes whose perturbation gives this phenotype (5):
- ap2m1 (adaptor related protein complex 2 subunit mu 1): morpholino injection PMID:17112317
- lrp6 (LDL receptor related protein 6): morpholino injection PMID:29017031
- angptl4 (angiopoietin like 4): morpholino injection PMID:29017031
- hps6 (HPS6, biogenesis of lysosomal organelles complex 2 subunit 3): TALEN PMID:27595926
- znf674 (zinc finger protein 674): morpholino injection PMID:17112317
